Organism: Homo sapiens
Source: Harmonizome dataset PFOCR Pathway Figure Associations 2024
Set type: pathway
Association: protein-pathway associations extracted from figures in published literature
Measurement: association by literature curation

Genes (22):
- STAT3 (signal transducer and activator of transcription 3)
- TRADD (TNFRSF1A associated via death domain)
- IRS1 (insulin receptor substrate 1)
- GRB2 (growth factor receptor bound protein 2)
- INS (insulin)
- TYK2 (tyrosine kinase 2)
- MYD88 (MYD88 innate immune signal transduction adaptor)
- TNF (tumor necrosis factor)
- BID (BH3 interacting domain death agonist)
- FADD (Fas associated via death domain)
- XIAP (X-linked inhibitor of apoptosis)
- STAT6 (signal transducer and activator of transcription 6)
- CASP6 (caspase 6)
- BAD (BCL2 associated agonist of cell death)
- BAX (BCL2 associated X, apoptosis regulator)
- CASP9 (caspase 9)
- CASP3 (caspase 3)
- MTOR (mechanistic target of rapamycin kinase)
- TRAF6 (TNF receptor associated factor 6)
- UNK (unk zinc finger)
- IRAK1 (interleukin 1 receptor associated kinase 1)
- TRAF2 (TNF receptor associated factor 2)

Set: PMC2943488__F1
Schematic of the drug- and cytokine-induced hepatocellular death signaling network, curated from literature references-, - (Pathway Figure Optical Character Recognition, )
Study: PMC2943488
Link: https://pfocr.wikipathways.org/figures/PMC2943488__F1.html
